multicellular organism growth
Homo sapiens, miEAA, miRPathDB GO Biological process mature

microRNAs (28):
- hsa-miR-101-3p
- hsa-miR-125a-5p
- hsa-miR-125b-1-3p
- hsa-miR-125b-5p
- hsa-miR-128-3p
- hsa-miR-139-5p
- hsa-miR-144-3p
- hsa-miR-17-5p
- hsa-miR-181b-5p
- hsa-miR-182-5p
- hsa-miR-183-5p
- hsa-miR-184
- hsa-miR-18a-5p
- hsa-miR-199a-3p
- hsa-miR-200b-3p
- hsa-miR-200c-3p
- hsa-miR-205-5p
- hsa-miR-206
- hsa-miR-223-3p
- hsa-miR-27a-3p
- hsa-miR-29a-3p
- hsa-miR-3148
- hsa-miR-339-3p
- hsa-miR-33b-5p
- hsa-miR-497-5p
- hsa-miR-5003-5p
- hsa-miR-572
- hsa-miR-638
